# retinal rod cell development (GO:0046548)

Organism: Mus musculus
Source: miEAA, GO Annotations indirect mature

microRNAs (34):
mmu-miR-1187 mmu-miR-1198-5p mmu-miR-124-5p mmu-miR-136-5p mmu-miR-149-5p mmu-miR-15a-5p mmu-miR-181a-5p mmu-miR-185-5p mmu-miR-204-5p mmu-miR-207 mmu-miR-223-3p mmu-miR-297a-5p mmu-miR-297b-5p mmu-miR-297c-5p mmu-miR-3059-5p mmu-miR-3093-5p mmu-miR-324-3p mmu-miR-340-5p mmu-miR-343 mmu-miR-3473a mmu-miR-3473c mmu-miR-34b-5p mmu-miR-425-5p mmu-miR-466a-5p mmu-miR-466d-5p
mmu-miR-466e-5p mmu-miR-466i-5p mmu-miR-466k mmu-miR-466l-5p mmu-miR-466p-5p mmu-miR-511-3p mmu-miR-7b-5p mmu-miR-882 mmu-miR-9-5p
